# protein ubiquitination (GO:0016567)

Organism: Rattus norvegicus
Source: miEAA, GO Annotations indirect mature

microRNAs (15):
- rno-miR-133a-3p
- rno-miR-138-5p
- rno-miR-140-5p
- rno-miR-146a-5p
- rno-miR-199a-5p
- rno-miR-200a-3p
- rno-miR-21-5p
- rno-miR-23a-3p
- rno-miR-27a-3p
- rno-miR-34a-5p
- rno-miR-351-3p
- rno-miR-378a-3p
- rno-miR-503-5p
- rno-miR-93-5p
- rno-miR-9a-5p
